Organism: Mus musculus
Source: Gene Ontology annotations
Aspect: molecular function
Evidence codes: IEA electronic annotation; IPI physical interaction; ISO sequence orthology; ISS sequence or structural similarity

Genes annotated directly (1):
- Clip3 (CAP-GLY domain containing linker protein 3): enables, ISS; IEA; ISO

Complexes and other annotated entities (1):
- Tenascin-R complex: enables, IPI PMID:10383637

Further genes annotated to more specific terms (4):
- Epdr1 (ependymin related 1)
- Psap (prosaposin)
- Mag (myelin-associated glycoprotein)
- Rtn4r (reticulon 4 receptor)

GO term: ganglioside binding
Binding to a ganglioside, a ceramide oligosaccharide carrying in addition to other sugar residues, one or more sialic acid residues.
Identifier: GO:0035594
Parent terms: is a glycosphingolipid binding; is a ceramide binding
Child terms with annotated genes: ganglioside GM1 binding (3); ganglioside GM2 binding (1); ganglioside GM3 binding (1); ganglioside GT1b binding (3); ganglioside GP1c binding (1)
